Organism: Danio rerio
Source: Gene Ontology annotations
Aspect: biological process
Evidence codes: IBA biological aspect of ancestor; ISS sequence or structural similarity

Genes annotated directly (1):
- mepcea (methylphosphate capping enzyme a): involved in, ISS; IBA

Further genes annotated to more specific terms (5):
- dkc1 (dyskerin pseudouridine synthase 1)
- larp7 (La ribonucleoprotein 7, transcriptional regulator)
- mettl16 (methyltransferase 16, N6-methyladenosine)
- nhp2 (NHP2 ribonucleoprotein homolog (yeast))
- nop10 (NOP10 ribonucleoprotein homolog (yeast))

GO term: snRNA modification
The covalent alteration of one or more nucleotides within snRNA, resulting in a change in the properties of the snRNA.
Identifier: GO:0040031
Parent terms: is a RNA modification; is a snRNA processing
Child terms with annotated genes: snRNA pseudouridine synthesis (3); snRNA methylation (1); snRNA (adenine-N6)-methylation (1)
